19808870-ST2
Homo sapiens, Harmonizome dataset GeneSigDB Published Gene Signatures

Study: PMID:19808870
Link: http://genesigdb.org/genesigdb/signaturedetail.jsp?signatureId=19808870-ST2
Set type: PubMedID
Association: gene-PubMedID associations by PubMedID of publication reporting gene signature
Measurement: association by data aggregation

Genes (51):
- AK2 (adenylate kinase 2)
- AURKB (aurora kinase B)
- BUB1 (BUB1 mitotic checkpoint serine/threonine kinase)
- CCL4 (C-C motif chemokine ligand 4)
- CDC7 (cell division cycle 7)
- CDK1 (cyclin dependent kinase 1)
- CHEK1 (checkpoint kinase 1)
- CXCL10 (C-X-C motif chemokine ligand 10)
- DAPK1 (death associated protein kinase 1)
- EGFR (epidermal growth factor receptor)
- EPHA2 (EPH receptor A2)
- EPHB2 (EPH receptor B2)
- EPHB4 (EPH receptor B4)
- EPHB6 (EPH receptor B6)
- IRAK1 (interleukin 1 receptor associated kinase 1)
- LCK (LCK proto-oncogene, Src family tyrosine kinase)
- LIMK2 (LIM domain kinase 2)
- LYN (LYN proto-oncogene, Src family tyrosine kinase)
- MALT1 (MALT1 paracaspase)
- MAP2K6 (mitogen-activated protein kinase kinase 6)
- MAP3K5 (mitogen-activated protein kinase kinase kinase 5)
- MAP4K2 (mitogen-activated protein kinase kinase kinase kinase 2)
- MAP4K4 (mitogen-activated protein kinase kinase kinase kinase 4)
- MAPK1 (mitogen-activated protein kinase 1)
- MELK (maternal embryonic leucine zipper kinase)
- MET (MET proto-oncogene, receptor tyrosine kinase)
- PDXK (pyridoxal kinase)
- PFKP (phosphofructokinase, platelet)
- PGK1 (phosphoglycerate kinase 1)
- PIK3CB (phosphatidylinositol-4,5-bisphosphate 3-kinase catalytic subunit beta)
- PIM1 (Pim-1 proto-oncogene, serine/threonine kinase)
- PRKX (protein kinase cAMP-dependent X-linked catalytic subunit)
- PRPS1 (phosphoribosyl pyrophosphate synthetase 1)
- PTK7 (protein tyrosine kinase 7 (inactive))
- RAF1 (Raf-1 proto-oncogene, serine/threonine kinase)
- RPS6KA1 (ribosomal protein S6 kinase A1)
- RPS6KA3 (ribosomal protein S6 kinase A3)
- RYK (receptor like tyrosine kinase)
- SEPHS1 (selenophosphate synthetase 1)
- SGK1 (serum/glucocorticoid regulated kinase 1)
- SMG1 (SMG1 nonsense mediated mRNA decay associated PI3K related kinase)
- SRPK1 (SRSF protein kinase 1)
- STK17B (serine/threonine kinase 17b)
- STK38L (serine/threonine kinase 38 like)
- TLR1 (toll like receptor 1)
- TTK (TTK protein kinase)
- UCK2 (uridine-cytidine kinase 2)
- UGP2 (UDP-glucose pyrophosphorylase 2)
- VRK2 (VRK serine/threonine kinase 2)
- YES1 (YES proto-oncogene 1, Src family tyrosine kinase)
- YWHAQ (tyrosine 3-monooxygenase/tryptophan 5-monooxygenase activation protein theta)
